Gene set: gp1ba
Species: Homo sapiens
Database: Harmonizome dataset GeneRIF Biological Term Annotations
Description: glycoprotein Ib (platelet), alpha polypeptide. Glycoprotein Ib (GP Ib) is a platelet surface membrane glycoprotein composed of a heterodimer, an alpha chain and a beta chain, that is linked by disulfide bonds. The Gp Ib functions as a receptor for von Willebrand factor (VWF). The complete receptor complex includes noncovalent association of the alpha and beta subunits with platelet glycoprotein IX and platelet glycoprotein V. The binding of the GP Ib-IX-V complex to VWF facilitates initial platelet adhesion to vascular subendothelium after vascular injury, and also initiates signaling events within the platelet that lead to enhanced platelet activation, thrombosis, and hemostasis. This gene encodes the alpha subunit. Mutations in this gene result in Bernard-Soulier syndromes and platelet-type von Willebrand disease. The coding region of this gene is known to contain a polymophic variable number tandem repeat (VNTR) domain that is associated with susceptibility to nonarteritic anterior ischemic optic neuropathy. [provided by RefSeq, Oct 2013] (NCBI Entrez Gene Database, 2811)
Set type: biological term
Association: gene-biological term associations from literature-supported statements describing functions of genes
Measurement: association by literature curation

Genes (7):
GP1BA, GP1BB, GP6, GP9, ITGA2, ITGA2B, P2RY1
